Organism: Homo sapiens
Source: Enrichr library DisGeNET
Set type: genes associated with a disease
Resource: https://www.disgenet.org

Genes (64):
FGFR2, STAT4, CD247, ALOX12B, ITGB4, MYH8, CNTNAP1, KLHL7, CBS, TYROBP, SMARCB1, SMAD4, ADCY6, COL9A2, BMPR1B, LGI4, LMBR1, FLNA, TGFB1, IDUA, ALOXE3, CRLF1, IL2RA, FBN1, ERCC8,
GLE1, IL2RB, LTBP2, ERF, ACVR1, KIF1A, NOD2, GDF5, COL9A1, BHLHA9, GNAS, ADAMTS10, SLC40A1, ZNHIT3, ERCC6, TYK2, ZC4H2, CLCF1, ABCA12, PLEC, HPGD, SLCO2A1, COL2A1, COL9A3, CD96,
TRPV4, ANKRD55, PTPN22, TREM2, ASXL1, CHRNG, HFE, PSTPIP1, LMNA, COMP, MAFB, TRAPPC2, TGM1, PTPN2

Gene set: Limitation of joint mobility
